Organism: Gallus gallus
Source: Gene Ontology annotations
Aspect: biological process
Evidence codes: IEA electronic annotation

Genes annotated directly: involved in, IEA (8):
BMPR2, ISL1, TBX20, ZFPM1, GATA4, NOTCH2, TGFB2, NKX2-5

Further genes annotated to more specific terms (2):
- ATVR1 (serine/threonine-protein kinase receptor)
- A0A8V0XY91

GO term: atrial septum morphogenesis
The developmental process in which atrial septum is generated and organized. The atrial septum separates the upper chambers (the atria) of the heart from one another.
Identifier: GO:0060413
Synonyms: interatrial septum morphogenesis
Parent terms: is a cardiac septum morphogenesis; part of cardiac atrium morphogenesis; part of atrial septum development
Child terms with annotated genes: atrial septum primum morphogenesis (4); atrial septum secundum morphogenesis (1)
